# AMHR2 (anti-Mullerian hormone receptor type 2)

Organism: Homo sapiens
Source: KEA3, ARCHS4.coexp library
Content: genes co-expressed with the kinase across public RNA-seq samples

Co-expressed genes (300):
YIF1B, ACAA2, SSX1, BNIP3P17, PRKAR2B, ADH5, HMBS, GSTA1, MDK, ICAM4, NMU, CSNK2B, NRK, CYMP, UFD1, UROD, TRIM50, AQP12B, FAM178B, CR1L, CT55, FAR2P4, REG3G, MAGEA6, LYPLA1,
RHOBTB3, HMGN1P18, SMLR1, GAGE12G, MDH2, CES5AP1, GATM, CPA2, SCN7A, ABCA1, BTF3, RUMY3, SLC25A5, VENTXP3, ZMYND8, ACY1, TMEM14C, SSX2, ZFPM2, PWWP3B, GTSF1, DNAJC15, PRSS35, EIF2S3, PAPSS1,
GTPBP2, CCT8, MTATP6P21, KLK1, MAGEA12, RPS3, FADS1, MYL4, TMEM141, OR10G7, TAL1, RTL9, CLPS, ABCB10P3, GAGE12J, CTRL, GIPC2, METAP1D, ALDH1A2, CIZ1, SULT1A2, ANKRD18DP, PAGE5, GPC3, ARSLP1,
KMT5A, CEL, DLAT, DYNLL1P5, MAGEA2, TUBAL3, ISYNA1, KCNH2, RFESD, WT1, CCKBR, ELOCP29, RBBP7, MPP1, PNPLA4, PSMG1, DMRT1, CYP11A1, ECI2, DCPH1, HBE1, MTREX, CT45A9, PHF19, EIF3M,
SERINC5, PDZK1, TRMT2A, PGM3, RHOXF2B, WNT6, TUFMP1, ATP5PO, PRAME, EXO1, AQP12A, SPAG5, MAGEA2B, EIF3E, YARS1, OR8B9P, FMO1, DSCR8, GSTA2, AFP, TPTEP1, ANK1, ESRRB, MDC1, BCAT2,
PRSS3P2, SMIM1, GAGE2E, ARHGAP6, GAGE1, SMYD3, RUMY1, HOXB9, FATE1, PNLIP, CT45A10, PLAC1, KEL, UNC93A, RANBP1, KIF2C, OR51B4, TMEM52, TCEA3, MRPL16, IDH1, FDXR, ATP5IF1, REEP6, MAGEB1,
NEK2, SYCN, ASH2L, CMBL, BLVRB, IGHVII-44-2, GATA6, COX6A1, PNLIPRP1, MAGEC2, HBG1, HEPH, MGST2, DAP3, VWDE, TCEAL9, BMP2K, ORC1, CDT1, CTRC, COMT, MEIOB, PPIL2, LAPTM4B, GATA4,
GATA1, PI4KAP2, CELA3B, GAGE12F, CRKL, PLA2G12B, VTN, HIC2, SPRR2F, HMGCS2, ACSM3, SOAT2, HSD17B3, XKR3, TMED11P, NAA11, PRSS3P1, PDHA1, PRSS21, SPG7, PRDX6, ATP5F1C, DLD, OR2B6, RHOXF2,
ADAMTS14, DNAJC9, APOA1, PTGR1, KLF1, GYPB, RUMY2, MATR3, LAMA1, RHAG, SSB, RPL23AP47, ZNF571, GAGE13, TMEM14B, POU1F1, NUP214, OSTC, CAMK2D, HBG2, CT45A8, CDC45, CTNNAL1, ADAMTSL4, CYP2F2P,
HIBCH, GMNN, NOSTRIN, PLCD1, SLC30A10, ATP7B, TMEM41A, AKR1D1, CLDN19, BAMBI, SERPINI2, CITED1, YDJC, UBE2L3, CFI, PPIH, PRSS37, NDUFAB1, ZNF595, UQCRH, VTA1P1, HOXB4, RBBP4, QPRT, SLC2A3,
TFR2, CCNG1, TMEM26, PCDH20, DYNLL1P6, SAGE1, PIM1, UBAC1, CSAG1, TSPAN6, FGG, MAFF, TAFA4, SCML2, AGL, MAGEB17, NFE2, PKLR, ABCB10P4, GYPE, ABO, GAGE2A, PRDX4, CCDC144NL, CTSV,
FLRT3, RMND1, ARSL, ERP27, INHA, PRDX3, MAGEA3, TMEM97, CPED1, STAR, GATA5, CMAS, PCBD1, TBCA, VDAC2, SYCP2L, RNF215, PRSS1, RPL23AP45, CORO2A, OR51B5, SERPINA5, CTCFL, HBQ1, HBZ
